Organism: Drosophila melanogaster
Source: Gene Ontology annotations
Aspect: biological process
Evidence codes: IBA biological aspect of ancestor; IDA direct assay

Genes annotated directly (1):
- AdoR (Adenosine receptor): involved in, IDA PMID:17368195; IDA PMID:19726661; IBA

GO term: G protein-coupled adenosine receptor signaling pathway
The series of molecular signals generated as a consequence of a receptor binding to extracellular adenosine and transmitting the signal to a heterotrimeric G-protein complex to initiate a change in cell activity.
Identifier: GO:0001973
Synonyms: adenosine receptor signaling pathway, G-protein coupled; adenosine receptor signalling pathway; P1 receptor signaling pathway
Parent terms: is a G protein-coupled purinergic receptor signaling pathway
